# TAFAZZIN (tafazzin, phospholipid-lysophospholipid transacylase)

Organism: Homo sapiens
Source: TransmiR v3, ChIP-seq

Level 1: binding at a predicted promoter (129):
hsa-let-7a-1 hsa-let-7d hsa-let-7f-1 hsa-mir-10396a hsa-mir-10401 hsa-mir-10526 hsa-mir-12115 hsa-mir-12119 hsa-mir-12121 hsa-mir-12124 hsa-mir-12128 hsa-mir-12136 hsa-mir-1234 hsa-mir-125b-1 hsa-mir-1293 hsa-mir-1302-10 hsa-mir-1302-3 hsa-mir-146b hsa-mir-181a-2 hsa-mir-181b-2 hsa-mir-181c hsa-mir-181d hsa-mir-203b hsa-mir-219a-1 hsa-mir-2467
hsa-mir-30a hsa-mir-30b hsa-mir-30d hsa-mir-3124 hsa-mir-3125 hsa-mir-3155a hsa-mir-3175 hsa-mir-3202-1 hsa-mir-335 hsa-mir-33b hsa-mir-3605 hsa-mir-3614 hsa-mir-3619 hsa-mir-3648-1 hsa-mir-3648-2 hsa-mir-3650 hsa-mir-365b hsa-mir-3660 hsa-mir-3688-2 hsa-mir-378h hsa-mir-3919 hsa-mir-3926-2 hsa-mir-3929 hsa-mir-4258 hsa-mir-4260
hsa-mir-4276 hsa-mir-4309 hsa-mir-4440 hsa-mir-4441 hsa-mir-4465 hsa-mir-4492 hsa-mir-4521 hsa-mir-4530 hsa-mir-4635 hsa-mir-4638 hsa-mir-466 hsa-mir-4669 hsa-mir-4676 hsa-mir-4715 hsa-mir-4725 hsa-mir-4737 hsa-mir-4750 hsa-mir-4793 hsa-mir-4795 hsa-mir-4803 hsa-mir-5087 hsa-mir-548al hsa-mir-548aq hsa-mir-548av hsa-mir-548h-1
hsa-mir-548u hsa-mir-548v hsa-mir-551a hsa-mir-554 hsa-mir-5590 hsa-mir-564 hsa-mir-5700 hsa-mir-601 hsa-mir-6073 hsa-mir-6090 hsa-mir-649 hsa-mir-6504 hsa-mir-6505 hsa-mir-6510 hsa-mir-6512 hsa-mir-661 hsa-mir-6724-1 hsa-mir-6724-2 hsa-mir-6724-3 hsa-mir-6724-4 hsa-mir-6730 hsa-mir-6737 hsa-mir-6742 hsa-mir-6745 hsa-mir-6757
hsa-mir-6762 hsa-mir-6772 hsa-mir-6773 hsa-mir-6775 hsa-mir-6777 hsa-mir-6779 hsa-mir-6797 hsa-mir-6799 hsa-mir-6810 hsa-mir-6853 hsa-mir-6859-2 hsa-mir-6860 hsa-mir-6876 hsa-mir-6883 hsa-mir-6886 hsa-mir-711 hsa-mir-7150 hsa-mir-760 hsa-mir-7845 hsa-mir-7850 hsa-mir-7853 hsa-mir-7854 hsa-mir-8075 hsa-mir-8078 hsa-mir-8087
hsa-mir-874 hsa-mir-92b hsa-mir-9898 hsa-mir-9986

Level 2: binding at a promoter supported by high-throughput data (84):
hsa-let-7a-2, hsa-let-7a-3, hsa-let-7b, hsa-mir-100, hsa-mir-103a-1, hsa-mir-1236, hsa-mir-1255b-2, hsa-mir-1278, hsa-mir-1303, hsa-mir-130a, hsa-mir-1909, hsa-mir-1914, hsa-mir-203a, hsa-mir-21, hsa-mir-26a-2, hsa-mir-28, hsa-mir-29a, hsa-mir-29b-1, hsa-mir-301a, hsa-mir-3064, hsa-mir-3115, hsa-mir-3121, hsa-mir-3134, hsa-mir-3176, hsa-mir-32,
hsa-mir-320b-2, hsa-mir-3941, hsa-mir-4295, hsa-mir-4307, hsa-mir-4434, hsa-mir-4435-1, hsa-mir-4435-2, hsa-mir-4457, hsa-mir-4467, hsa-mir-4485, hsa-mir-4506, hsa-mir-454, hsa-mir-4663, hsa-mir-4677, hsa-mir-4723, hsa-mir-4728, hsa-mir-4738, hsa-mir-4745, hsa-mir-4753, hsa-mir-4763, hsa-mir-4781, hsa-mir-5047, hsa-mir-5090, hsa-mir-5187, hsa-mir-548d-1,
hsa-mir-5587, hsa-mir-5692b, hsa-mir-5697, hsa-mir-5702, hsa-mir-584, hsa-mir-589, hsa-mir-614, hsa-mir-632, hsa-mir-647, hsa-mir-6766, hsa-mir-6769a, hsa-mir-6785, hsa-mir-6802, hsa-mir-6803, hsa-mir-6804, hsa-mir-6806, hsa-mir-6816, hsa-mir-6827, hsa-mir-6843, hsa-mir-6847, hsa-mir-6848, hsa-mir-6849, hsa-mir-6850, hsa-mir-6854, hsa-mir-6859-3,
hsa-mir-6869, hsa-mir-6872, hsa-mir-6875, hsa-mir-6877, hsa-mir-6878, hsa-mir-6889, hsa-mir-937, hsa-mir-939, hsa-mir-943
